Organism: Mus musculus
Source: Gene Ontology annotations
Aspect: biological process
Evidence codes: IBA biological aspect of ancestor; IDA direct assay; IEA electronic annotation; IGI genetic interaction; IMP mutant phenotype; ISO sequence orthology; ISS sequence or structural similarity

Genes annotated directly (32):
- Acss2 (acyl-CoA synthetase short-chain family member 2): involved in, IMP PMID:28562591
- Adcy1 (adenylate cyclase 1): acts upstream of or within, IGI with Adcy8 PMID:10482244
- Adcy8 (adenylate cyclase 8): acts upstream of or within, IGI with Adcy1 PMID:10482244
- Apoe (apolipoprotein E): involved in, IEA; ISO
- Arc (activity regulated cytoskeletal-associated protein): involved in, IMP PMID:31151856; ISS; ISO
- Btbd9 (BTB domain containing 9): acts upstream of or within, IMP PMID:22536397
- Calb1 (calbindin 1): involved in, IEA; ISO
- Camk2n1 (calcium/calmodulin-dependent protein kinase II inhibitor 1): involved in, IMP PMID:28642476
- Camk4 (calcium/calmodulin-dependent protein kinase IV): involved in, ISS; ISO
- Ccnd2 (cyclin D2): acts upstream of or within, IMP PMID:23714078
- Chd8 (chromodomain helicase DNA binding protein 8): acts upstream of or within, IMP PMID:27602517
- Chst10 (carbohydrate sulfotransferase 10): acts upstream of or within, IMP PMID:12213450
- Cpeb3 (cytoplasmic polyadenylation element binding protein 3): involved in, IMP PMID:24155305; IMP PMID:26074003; IBA
- Ctns (cystinosis, nephropathic): acts upstream of or within, IMP PMID:17977621
- Egr1 (early growth response 1): involved in, IBA; ISO
- Eif2ak4 (eukaryotic translation initiation factor 2 alpha kinase 4): involved in, IMP PMID:16121183
- Gria1 (glutamate receptor, ionotropic, AMPA1 (alpha 1)): involved in, IMP PMID:12628184; ISO
- Grin1 (glutamate receptor, ionotropic, NMDA1 (zeta 1)): acts upstream of or within, IMP PMID:15003177
- Kat2a (K(lysine) acetyltransferase 2A): involved in, IMP PMID:25024434
- Ldlr (low density lipoprotein receptor): involved in, IGI with UniProtKB:P02649 PMID:24412220; IEA; ISO
- Lrrn4 (leucine rich repeat neuronal 4): acts upstream of or within, IMP PMID:15870286 | involved in, IBA
- Mecp2 (methyl CpG binding protein 2): acts upstream of or within, IMP PMID:16399702
- Nfatc4 (nuclear factor of activated T cells, cytoplasmic, calcineurin dependent 4): involved in, IMP PMID:22586092
- Npas4 (neuronal PAS domain protein 4): involved in, IMP PMID:22194569; IMP PMID:23029555
- Ntf5 (neurotrophin 5): acts upstream of or within, IMP PMID:10869436
- Pja2 (praja ring finger ubiquitin ligase 2): involved in, ISS; ISO; IEA
- Ptchd1 (patched domain containing 1): acts upstream of or within, IMP PMID:29118110
- Reln (reelin): involved in, IDA PMID:21852430; IMP PMID:21852430
- Rgs14 (regulator of G-protein signaling 14): involved in, IMP PMID:20837545; IBA
- Shank1 (SH3 and multiple ankyrin repeat domains 1): involved in, IMP PMID:18272690
- Slc17a7 (solute carrier family 17 (sodium-dependent inorganic phosphate cotransporter), member 7): acts upstream of or within, IMP PMID:17241289
- Slc2a4 (solute carrier family 2 (facilitated glucose transporter), member 4): acts upstream of or within positive effect, ISO

Genes annotated directly: involved in, ISO; IEA (4):
Tacr1, Srf, Drd2, Lcn2

Genes annotated directly: involved in, ISO (9):
Crebbp Ehmt2 Mtor Ntrk2 Prkcz Sgk1 Snap25 Tac1 Trpm4

GO term: long-term memory
The memory process that deals with the storage, retrieval and modification of information a long time (typically weeks, months or years) after receiving that information. This type of memory is typically dependent on gene transcription regulated by second messenger activation.
Identifier: GO:0007616
Parent terms: is a memory
